Norovirus Hu/GII.4/NIHIC1.16/2012/USA capsid protein VP1 (gene: VP1)
Homo sapiens, Enrichr library Virus-Host PPI P-HIPSTer 2020

Set type: human proteins that interact, or are predicted to interact, with a virus or viral protein
Resource: http://phipster.org/

Genes (43):
AP2A1 APP ARHGEF4 ATM B2M BAG3 BRCA1 CD8A CSNK2A1 ELAVL1 EP300 EZR FLNA FN1 GAPDH GRB2 IGSF8 ITGA4 KIR3DS1 LILRB1 LILRB2 MSN NPM1 PFAS RAD23B
SFN SQSTM1 SRC STAT1 STAT3 SUMO2 TARS1 TERF1 TERF2 UBC UBD VCAM1 YWHAB YWHAE YWHAG YWHAH YWHAQ YWHAZ
